# Impaired vibration sensation in the lower limbs

Organism: Homo sapiens
Source: Human Phenotype Ontology gene annotations

A decrease in the ability to perceive vibration in the legs.

Genes with this phenotype in their diseases (47):
- REEP2 (receptor accessory protein 2): hereditary spastic paraplegia 72 (OMIM:615625, 2/12)
- COX18 (cytochrome c oxidase assembly factor COX18): Charcot-Marie-tooth disease axonal type 2MM (OMIM:621488, 8/8)
- BSCL2 (BSCL2 lipid droplet biogenesis associated, seipin): hereditary spastic paraplegia 17 (OMIM:270685)
- CYP7B1 (cytochrome P450 family 7 subfamily B member 1): hereditary spastic paraplegia 5A (OMIM:270800, 15/16)
- CTSA (cathepsin A): brain small vessel disease 6 with leukoencephalopathy (OMIM:621394, 1/1)
- SPAST (spastin): hereditary spastic paraplegia 4 (OMIM:182601)
- NR4A2 (nuclear receptor subfamily 4 group A member 2): Autosomal dominant dopa-responsive dystonia (ORPHA:98808, occasional)
- POLR3A (RNA polymerase III subunit A): Tremor-ataxia-central hypomyelination syndrome (ORPHA:447896, occasional)
- PDK3 (pyruvate dehydrogenase kinase 3): X-linked Charcot-Marie-Tooth disease type 6 (ORPHA:352675, frequent)
- SPG11 (SPG11 vesicle trafficking associated, spatacsin): hereditary spastic paraplegia 11 (OMIM:604360)
- BAG3 (BAG cochaperone 3): Charcot-Marie-Tooth disease axonal type 2JJ (OMIM:621095, 7/7)
- ATL1 (atlastin GTPase 1): hereditary spastic paraplegia 3A (OMIM:182600)
- TDP1 (tyrosyl-DNA phosphodiesterase 1): Spinocerebellar ataxia with axonal neuropathy type 1 (ORPHA:94124, frequent)
- KLHL9 (kelch like family member 9): KLHL9-related early-onset distal myopathy (ORPHA:399081, frequent)
- KPNA3 (karyopherin subunit alpha 3): Autosomal dominant spastic paraplegia type 37 (ORPHA:171612, frequent)
- NIPA1 (NIPA magnesium transporter 1): hereditary spastic paraplegia 6 (OMIM:600363)
- HSPD1 (heat shock protein family D (Hsp60) member 1): hereditary spastic paraplegia 13 (OMIM:605280); Autosomal dominant spastic paraplegia type 13 (ORPHA:100994, frequent)
- KIF5A (kinesin family member 5A): hereditary spastic paraplegia 10 (OMIM:604187, 3/4)
- FLRT1 (fibronectin leucine rich transmembrane protein 1): Spastic paraplegia-optic atrophy-neuropathy syndrome (ORPHA:320406, frequent)
- HINT1 (histidine triad nucleotide binding protein 1): Autosomal recessive axonal neuropathy with neuromyotonia (ORPHA:324442, occasional)
- GCH1 (GTP cyclohydrolase 1): Autosomal dominant dopa-responsive dystonia (ORPHA:98808, occasional)
- MT-ATP6 (mitochondrially encoded ATP synthase 6): MT-ATP6-related mitochondrial spastic paraplegia (ORPHA:320360, very frequent)
- VAMP1 (vesicle associated membrane protein 1): Autosomal dominant spastic ataxia type 1 (ORPHA:251282, occasional)
- SACS (sacsin molecular chaperone): Charlevoix-Saguenay spastic ataxia (OMIM:270550)
- ERLIN2 (ER lipid raft associated 2): Autosomal spastic paraplegia type 18 (ORPHA:209951, occasional)
- KLC2 (kinesin light chain 2): Spastic paraplegia-optic atrophy-neuropathy syndrome (ORPHA:320406, frequent)
- SPG7 (SPG7 matrix AAA peptidase subunit, paraplegin): Spastic paraplegia type 7 (ORPHA:99013, frequent); hereditary spastic paraplegia 7 (OMIM:607259, 9/40)
- SAMD9L (sterile alpha motif domain containing 9 like): ataxia-pancytopenia syndrome (OMIM:159550)
- ALDH18A1 (aldehyde dehydrogenase 18 family member A1): Autosomal dominant spastic paraplegia type 9A (ORPHA:447753, occasional)
- GBA2 (glucosylceramidase beta 2): Autosomal recessive cerebellar ataxia with late-onset spasticity (ORPHA:352641, occasional); hereditary spastic paraplegia 46 (OMIM:614409, occasional)
- UBAP1 (ubiquitin associated protein 1): Autosomal dominant spastic paraplegia type 12 (ORPHA:100993, frequent)
- WDR48 (WD repeat domain 48): Autosomal recessive spastic paraplegia type 60 (ORPHA:401800, frequent)
- DARS2 (aspartyl-tRNA synthetase 2, mitochondrial): Leukoencephalopathy with brain stem and spinal cord involvement-high lactate syndrome (ORPHA:137898, occasional)
- FLVCR1 (FLVCR choline and heme transporter 1): Posterior column ataxia-retinitis pigmentosa syndrome (ORPHA:88628, very frequent); posterior column ataxia-retinitis pigmentosa syndrome (OMIM:609033)
- SPTLC2 (serine palmitoyltransferase long chain base subunit 2): neuropathy, hereditary sensory and autonomic, type 1C (OMIM:613640, 2/2)
- PMP22 (peripheral myelin protein 22): Charcot-Marie-Tooth disease type 1E (ORPHA:90658, frequent)
- IMPDH2 (inosine monophosphate dehydrogenase 2): Autosomal dominant dopa-responsive dystonia (ORPHA:98808, occasional)
- CPT1C (carnitine palmitoyltransferase 1C): Autosomal dominant spastic paraplegia type 73 (ORPHA:444099, frequent)
- VCP (valosin containing protein): Autosomal dominant Charcot-Marie-Tooth disease type 2Y (ORPHA:435387, frequent)
- PDYN (prodynorphin): spinocerebellar ataxia type 23 (OMIM:610245, 3/5)
- WASHC5 (WASH complex subunit 5): hereditary spastic paraplegia 8 (OMIM:603563, 10/10); Autosomal dominant spastic paraplegia type 8 (ORPHA:100989, frequent)
- SLC33A1 (solute carrier family 33 member 1): Autosomal dominant spastic paraplegia type 42 (ORPHA:171863, frequent)
- RTN2 (reticulon 2): hereditary spastic paraplegia 12 (OMIM:604805, 16/27); Autosomal dominant spastic paraplegia type 12 (ORPHA:100993, frequent)
- SCO2 (synthesis of cytochrome C oxidase 2): Autosomal recessive axonal Charcot-Marie-Tooth disease due to copper metabolism defect (ORPHA:521411, frequent)
- ARSI (arylsulfatase family member I): Autosomal recessive spastic paraplegia type 66 (ORPHA:401815, frequent)
- PEX6 (peroxisomal biogenesis factor 6): Autosomal recessive spinocerebellar ataxia-blindness-deafness syndrome (ORPHA:95433, frequent)
- HARS1 (histidyl-tRNA synthetase 1): Autosomal dominant Charcot-Marie-Tooth disease type 2W (ORPHA:488333, very frequent)

Further genes annotated to more specific terms (9):
ABCD1, AMPD2, B4GALNT1, CACNA1G, KCND3, PRKCG, SPART, UCHL1, XK

Identifier: HP:0002166
Synonyms: Decreased lower limb vibratory sense; Decreased vibratory sense in lower limbs; Decreased vibratory sense in the lower extremities; Decreased vibratory sense in the lower limbs; Diminished vibratory sensation in the legs; Distal sensory loss, especially vibratory sense
Parent terms: is a Impaired vibratory sensation
Child terms with annotated genes: Impaired vibration sensation at ankles (13)
